submandibular gland inflammation
Mus musculus, Mouse Genome Informatics, Mammalian Phenotype annotations of single-gene genotypes

local accumulation of fluid, plasma proteins, and leukocytes in either of the large major salivary glands situated beneath the mandible

Identifier: MP:0008879
Synonyms: submaxillary gland inflammation
Parent terms: is a salivary gland inflammation; is a abnormal submandibular gland physiology

Genes whose perturbation gives this phenotype (6):
- Aire (autoimmune regulator): Aire<tm1Mmat>/Aire<tm1Mmat> PMID:15699112
- Ccl21a (C-C motif chemokine ligand 21 (serine)): plt/plt PMID:16473829
- Ccr7 (C-C motif chemokine receptor 7): Ccr7<tm1Rfor>/Ccr7<tm1Rfor> PMID:16473829
- Fas (Fas cell surface death receptor): Fas<lpr>/Fas<lpr> PMID:7957574
- Il12rb2 (interleukin 12 receptor, beta 2): Il12rb2<tm1Jm>/Il12rb2<tm1Jm> PMID:16081683
- Traf3ip2 (TRAF3 interacting protein 2): Traf3ip2<tm1.1Lix>/Traf3ip2<tm1.1Lix> PMID:18624351
